HCC2814
Homo sapiens, Harmonizome dataset Achilles Cell Line Gene Essentiality Profiles

cell line derived from lung (Cancer Cell Line Encyclopedia)

Set type: cell line
Association: gene-cell line associations by sensitivity of cell line to gene knockdown
Measurement: relative cell proliferation

Increased fitness (271):
ARHGAP26, OR4D1, CCNJ, ZNF696, ATXN7, GLS, GSS, MAPKAP1, NFKBIB, PTGR1, PLPPR3, LRP11, CXCL2, TPST2, MPPED1, HNRNPR, TAF4, GTF2A2, EED, SLC35E4, TRIM31, GPSM1, ABCB11, ZNF248, SCRT1,
IRF1, HOXA6, TNFRSF17, YWHAQ, RNF145, NOP16, IFNA10, MYH9, RHOB, IKBKB, CARS1, GNPTAB, ENSA, CNOT4, LPP, INSM2, GPR132, GRIN2A, LOXL4, C8A, PHKB, PTS, CHD8, IFNA7, HIBADH,
JMJD1C, IFNA4, POT1, OTUD7A, LSM2, ZNF43, ZNF728, CYP8B1, FCGR1A, BIRC8, ITGAV, DIP2A, OR5AU1, MTNR1B, ZNF345, ADORA3, CAMK1D, DSCAML1, HTR1E, OR51F2, GCLM, ZNF496, FGF13, APBB3, TECTA,
TNFSF14, CARM1, KCTD7, LAMP1, NUMB, SPRY4, MAN1A1, ZNF493, DNAJC10, MAPRE2, NSD3, OR2T12, MEF2A, S100A4, AIPL1, EXOSC2, TCEA1, KIR2DL4, D2HGDH, ALDH7A1, MVD, DPP6, AASDHPPT, ANXA4, IFNGR1,
MRRF, SLC10A4, PPP1R2, SLC35E1, TMPRSS5, CCNT1, EEF1A1, GCLC, VHLL, SPCS2, BRAP, NCR1, PTAFR, SLC9A8, OR2B2, GCH1, SOCS4, SLC16A5, LAMP2, PKMYT1, NLRP12, TSPO, IL17RC, RNASE6, CLEC7A,
SSTR2, HLX, POLB, GH1, UGT2B15, TPM3, TATDN2, AGPAT2, IL20, TRIM62, CHRD, CDKL1, CDH7, HLA-C, FOXL2, DPM2, SMPDL3A, SLC5A11, KCNN1, SLC27A6, SEC24D, PFKFB3, SERPINA2, STX19, PDPK1,
RLF, ZNF676, RIPK1, ADCK5, PCDHA13, ST8SIA2, HSDL1, DOP1A, CYSLTR1, ICAM4, SYT3, DCN, UCN, DEGS1, PPARD, TCF3, OR5M1, IMPG2, STAT6, SLC9A5, SSH3, NPC1, GALNT7, ADRM1, UGDH,
ADCY2, CAPN2, SLC18A2, PRKD3, CYP26B1, TUBB8, STARD8, PLK4, MAP2K6, CD47, HES6, FETUB, OR52W1, TPSD1, KAT14, CIAO1, PRSS12, PLA2G2E, MBD2, CD84, TTLL4, IDE, SLC26A1, TMPRSS13, SLC25A15,
FBLN1, PAWR, GPR15, SCN1B, HYLS1, ILF3, ZNF347, DYNLT3, GJB1, VPS29, CST11, MNAT1, XBP1, MICA, SLC25A22, HIC1, ADAM17, RPAP1, GPR19, NQO2, BMPR2, USP54, EBF2, FXYD1, HACL1,
DUX3, TMED6, IL17RE, OR2L13, EID2, WFDC11, ARL13B, LARGE2, VSX2, OR10R2, PHAX, GBA2, TXN, PNPLA5, SLC10A6, UCP3, CNOT7, GRB10, SLC14A2, KIF5A, GRIK3, KCNK10, ATP5F1EP2, FBXW2, IFNA14,
ADSS1, M6PR, FGF8, IFNA5, APAF1, MAP3K13, MAP2K4, PTPRC, H1-10, ANK1, CALML5, CEBPD, CCR8, GSR, NCS1, MTA3, CTSH, SLC35H1, NES, ARSJ, ZNF584

Decreased fitness (230):
OLFML2B, DHFR, NAE1, GRK2, H2BC18, ANTXR1, JMJD7-PLA2G4B, CAB39, ZNF143, UBE2G1, AMD1, HSPA14, ACACB, CD4, SOD1, SLC41A1, ZNF83, NEUROD4, DHX15, ARRB1, TAS2R4, CHUK, ZNF556, TTF2, FGF17,
TAAR2, H2BP1, MAGED1, TAS2R50, MSH2, SNRPC, ATM, H2AJ, CLCA3P, ENTPD5, SMAD4, GLUD2, AKR1B1, MSRA, FPGS, SUB1, CYP2A13, HHEX, SNRPG, PPP1R8, EIF2B2, PLA2G4C, PLS3, CELF3, MRPS16,
RFC2, SLC30A1, SRPK1, MED20, ACO1, MPG, ZNFX1, RNF167, GLUD1, DKC1, ATP1A1, GTSE1, GALK2, PMVK, LOC256374, COPS5, RAB9A, DHX9, SRSF3, ADCK1, ZNF773, WWP2, RGL4, IGFBP6, SYT4,
IL18R1, CRP, UBE3B, PDHB, MAN2B1, BCS1L, ATP5F1A, MED28, SLC26A3, PISD, UCK2, SET, TFAP2C, UBR2, PRPF31, UGT1A1, RAC1, SERHL, PCDHB5, HCCS, TPSG1, NEK5, UBC, FOXP2, ENO1,
TMED7-TICAM2, ZKSCAN4, ZNF22, ARNT, AKR1E2, CYP2A6, KDM3B, NR1H3, PIR, IREB2, SDK1, NUP58, G3BP1, NOTCH3, ARG1, PPIH, NRAS, CYB5A, TMOD4, IL31RA, RBX1, H2AC13, NEK11, DDX27, ASRGL1,
MYBL2, AHR, DUS1L, SLC25A18, PDILT, CDK11B, AGPAT3, AGA, PYCR2, RPL34, SLC22A9, SF3B1, MUSK, GCNT2, NUCLEOLIN, ACTR2, BAG1, TGIF1, EPHB1, PMPCB, DDX31, G3BP2, MBL2, H3C1, SERHL2,
GLS2, PA2G4, CDK18, IL7, CDC40, ZFP62, RPL5, PHACTR1, ZIC5, CXCL16, ZNF805, CCNL1, CDKN1A, DHPS, TONSL, PIR-FIGF, ZNF747, RPL7, AOC3, TMED10, NOTCH1, USP17L5, OR10S1, TADA3, LONP1,
CABP5, TNFSF15, HOXB8, KIF13B, PCDHB14, SLC12A8, HSPD1, SKI, NEDD8, CCL14, TESK2, ACVR1, MYBBP1A, MRPS28, PRDM2, GDF15, NCOA4, DPRX, PTPRM, INTS12, AK8, SMPD3, ZNF107, ELAVL1, CXCL10,
CASP7, USP17L4, CDC5L, EPX, CAP2, IL25, B3GNT4, SRP19, UBL3, UQCRQ, TRIM58, PRPSAP1, NACA, GTF2A1, RBM22, ARHGDIG, ALDH3B2, S100A10, ERCC2, EXOSC8, DDX21, LUC7L2, MYC, CLEC3B, COX11,
DNAI7, DAP, RNF40, DMTF1, MCM3
